# iron ion transmembrane transport

Organism: Gallus gallus
Source: Gene Ontology annotations
Aspect: biological process
Evidence codes: IBA biological aspect of ancestor; IEA electronic annotation; NAS non-traceable author statement; TAS traceable author statement

A process in which an iron ion is transported from one side of a membrane to the other by means of some agent such as a transporter or pore.

Genes annotated directly (4):
- SLC11A1 (solute carrier family 11 member 1): involved in, IBA
- SLC11A2 (solute carrier family 11 member 2): involved in, IBA; IEA
- SLC40A1 (solute carrier family 40 member 1): involved in, IEA; IBA
- TF (transferrin (ovotransferrin)): involved in, TAS PMID:18459044; NAS PMID:7490743

Genes annotated directly: involved in, IEA (5):
ABCB7, MCOLN1, MCOLN2, SCARA5, SLC25A28

Further genes annotated to more specific terms (4):
ABCC5, SLC39A8, ABCB6, SLC25A37

Identifier: GO:0034755
Synonyms: iron ion membrane transport; transmembrane iron transport
Parent terms: is a iron ion transport; is a monoatomic cation transmembrane transport
Child terms with annotated genes: heme transmembrane transport (2); iron import into the mitochondrion (1); iron ion import across plasma membrane (1); iron-sulfur cluster transmembrane transport (1); iron ion export across plasma membrane (1)
